# chemical compound accumulation: abnormal (succinate)

Organism: Saccharomyces cerevisiae S288C
Source: Saccharomyces Genome Database phenotype annotations

Genes whose perturbation gives this phenotype (1):
- PRO1 (glutamate 5-kinase): unspecified, classical genetics, decrease in the intracellular ratio of succinate compared to wt at days 2-3, and an increase at day  PMID:32748014

Parent terms: is a chemical compound accumulation: abnormal
